microRNA set: ceramide 1-phosphate binding (GO:1902387)
Species: Mus musculus
Database: miEAA, GO Annotations indirect mature

microRNAs (2):
mmu-miR-297a-5p, mmu-miR-34b-5p
